GO term: positive regulation of hair cycle
Species: Macaca mulatta
Database: Gene Ontology annotations
Description: Any process that activates or increases the frequency, rate or extent of the cyclical phases of growth (anagen), regression (catagen), quiescence (telogen), and shedding (exogen) in the life of a hair.
Identifier: GO:0042635
Synonyms: up regulation of hair cycle; up-regulation of hair cycle; upregulation of hair cycle
Parent terms: is a regulation of hair cycle; is a positive regulation of multicellular organismal process
Regulates: positively regulates hair cycle
Aspect: biological process
Evidence codes: IEA electronic annotation

Genes annotated directly (2):
- TSKU (tsukushi, small leucine rich proteoglycan): involved in, IEA
- TERT (telomerase reverse transcriptase): involved in, IEA
